Organism: Homo sapiens
Source: UniBind robust binding sites (part 4 of 10)
Method: ChIP-seq peaks with a well-placed motif match, within 1000 bases of a transcription start site; from most of the collection's experiments

Genes with a site, most supported first, continued:
FOXRED1, SRPRA, LINC02725, KCNJ5-AS1, USP5, TPI1, FOXJ2, ENSG00000279865, CLECL1P, STYK1, LRP6, CDKN1B, ATF7IP, ARHGDIB, KLHL42, MANSC4, ENSG00000256378, ALG10, ALG10B, AMIGO2, RPAP3, ENSG00000257433, TMEM106C, ENSG00000279840, RACGAP1,
SMARCD1, LARP4, ATF1, SLC11A2, SLC61A1, HSD17B6, PRIM1, RDH16, INHBE, RXYLT1, TBC1D30, MSRB3, LLPH, LLPH-DT, CCT2, MIR3913-1, MIR3913-2, GLIPR1, ENSG00000257894, METAP2, NEDD1, BLTP3B, BLTP3B-DT, AC089983.2, ALDH1L2,
WASHC4, APPL2, AC078874.1, ANAPC7, PLBD2, PRKAB1-AS1, COQ5, HCAR3, VPS37B, COPS5P2, GTF2H3, EIF2B1, RNU4-9P, TNFRSF19, CPAP, LNX2, ENSG00000247381, PAN3, EIF4A1P7, ENSG00000289302, ENSG00000237879, SUPT20H, ENSG00000288542, ENSG00000229473, ZC3H13,
CPB2-AS1, RB1-DT, ENSG00000275559, ENSG00000176124, INTS6-AS1, TBC1D4, SPRY2, SLITRK5, MIR4500HG, GGACT, NAXD, NAXD-AS1, AL353704.1, ATP11A, ENSG00000274922, DAD1, CARMIL3, GMPR2, NEDD8, NEDD8-MDP1, HECTD1, EAPP, PSMA6, LRFN5, TMEM260,
ARID4A, PPM1A, RHOJ, RAB15, ENSG00000258623, RBM25, PTGR2, ENSG00000258653, ZNF410, ABCD4, NPC2, LINC02289, NRXN3, DYNC1H1, PPP1R13B, PPP1R13B-DT, NSMCE3, SLC12A6, THBS1, ENSG00000279409, VPS18, MGA, UBR1, WDR76, AC023906.3,
MYO5C, LINC03065, AC018904.2, FAM81A, FBXL22, CSNK1G1, PLEKHO2, ENSG00000249240, RAB11A, RNU6-1, RPLP1, ENSG00000260173, PARP6, EDC3, PTPN9, LINGO1, MORF4L1, MESD, RAMAC, POLG, POLG-DT, MIR9-3HG, SEMA4B, RN7SL736P, MAN2A2,
SPATA41, LINS1, ASB7, MPG, ECI1, PRSS27, ZNF213, ZNF213-AS1, ZNF174, ZSCAN32, CORO7, CDIP1, NUDT16L1, UBN1, SEC14L5, CPPED1, MIR193BHG, NTAN1, CCP110, USP31, SGF29, AC020765.2, ALDOA, AC093512.1, RNF40,
CFAP119, ENSG00000289930, ZNF843, ARMC5, AC026471.1, HDIP1, LOC124900375, ENSG00000260031, ENSG00000279764, OGFOD1, NUDT21, MT1X, ENSG00000259827, ADGRG1, SLC38A7, AC010542.4, CIAO2B, CES2, ACD, PARD6A, ZFP90, TANGO6, CHTF8, DERPC, CYB5B,
ENSG00000261227, TMEM231, ADAT1, COTL1, ENSG00000289551, GSE1, FOXC2, ENSG00000260443, APRT, MC1R, INPP5K, PRPF8, AC130343.2, ANKFY1, PLD2, MINK1, ZNF232, ZNF232-AS1, SNORA48, FXR2, PIK3R5, ZNF18, ENSG00000289910, AC093484.2, MPRIP,
AC104024.4, TOM1L2, ALKBH5, TMEM11, TMEM11-DT, SUPT6H, SDF2, RAB34, ATAD5, ZNF207, MIR632, AP2B1, PIGW, MYO19, PGAP3, COASY, NBR2, LINC00910, ENSG00000288909, TMUB2, ASB16-AS1, ATXN7L3, AC003102.1, DBF4B, CR936218.1,
KANSL1, KANSL1-AS1, ENSG00000228782, ENSG00000291120, ENSG00000289147, RAD51C, HEATR6, ENSG00000213228, MILR1, RPL38, SLC16A5, WBP2, SPHK1, SNORD1C, SLC38A10, BAHCC1, CSNK1D, ENSG00000287737, MC5R, MIB1, GATA6-AS1, GATA6, RMC1, LAMA3, ENSG00000289867,
ENSG00000289833, MEX3C, MBD2, RPLP0P12, ZCCHC2, ZNF407, ZNF407-AS1, MBP, BSG, WDR18, RPS15, RN7SL121P, AC092068.2, ARHGEF18, ENSG00000267852, PNPLA6, MAP2K7, AC010336.1, TIMM44, AC010336.8, ENSG00000289255, DNM2, MIR638, MIR4748, TMED1,
EPOR, ZNF433-AS1, RNASEH2A, NFIX, LYL1, TECR, AC008764.7, USHBP1, SSBP4, COPE, DDX49, UQCRFS1, UQCRFS1-DT, POP4, C19orf12, ENSG00000289030, LSM14A, ETV2, SIPA1L3, RPS29P27, FBL, ZNF780B, AC011462.4, POU2F2, ENSG00000254887,
ZNF283, ZNF112, PPP1R13L, MYPOP, TMEM160, NAPA, LMTK3, PLEKHA4, TEAD2, DKKL1, RCN3, PRMT1, KLK10, ZNF613, ZNF432, AC011468.5, PPP2R1A, ZNF808, LILRB4, SYT5, ZSCAN5A, ZSCAN5A-AS1, ZNF470, ZNF470-DT, ZNF530,
ZNF446, AC012313.7, RPS7, LOC124907726, AC017053.1, GRHL1, ENSG00000286707, CENPA, GCKR, BIRC6, NDUFAF7, CEBPZ, HAAO, ENSG00000288886, AC010883.3, ENSG00000228481, RTN4, LINC02245, CEP68, PPP3R1-AS1, MXD1, SMYD5, TACR1-AS1, PDCL3, SLC9A2,
GCC2-AS1, R3HDM1, SPOPL, ENSG00000228043, MMADHC, MMADHC-DT, PKP4-AS1, MIR6888, AC019197.1, SP3, WIPF1, CHRNA1, ATF2, AC096649.1, TFPI, COL5A2, HIBCH, STAT4, MYO1B, MYO1B-AS1, HECW2-AS1, ANKRD44, C2orf69, LOC101927687, AC064836.3,
BMPR2, FAM117B, ABI2, KLF7, XRCC5, SMARCAL1, ENSG00000235042, RPL37A, RPL37A-DT, ENSG00000233143, FARSB, FAM124B, TRIP12, ARMC9, NUCLEOLIN, MIR1244-1, USP40, CAPN10, CAPN10-DT, D2HGDH, AC114730.1, SIRPB2, LOC100289473, OXT, LZTS3,
ENSG00000289183, CDC25B, LINC01730, AP5S1, DZANK1, POLR3F, THBD, PYGB, TM9SF4, AL121583.1, ENSG00000231034, SCAND1, SAMHD1, BLCAP, TTI1, RALGAPB, PLCG1-AS1, ZHX3, SERINC3, DNTTIP1, WFDC3, ENSG00000289895, ENSG00000224565, ENSG00000231703, RTEL1-TNFRSF6B,
ZBTB46, RNU1-134P, MRPL39, LOC124905013, SLC5A3, MRPS6, ENSG00000272657, ERG, LOC105372802, AF064860.1, PRDM15, ZBTB21, UMODL1, AATBC, KRTAP12-5P, POFUT2, ENSG00000223768, BID, HIRA, MRPL40, MIR1286, CRKL, YDJC, ENSG00000289564, TOP3B,
AC244250.1, ZNF70, ADORA2A, RHBDD3, EWSR1, AL096701.4, LARGE1, Z82244.2, Z95114.4, MICALL1, PICK1, MIEF1, MIR1281, EP300-AS1, PNPLA3, KIAA0930, ENSG00000197182, SETMAR, CRELD1, ENSG00000272410, LOC102723663, HDAC11, HDAC11-AS1, COL6A4P1, ENSG00000265028,
ENSG00000283563, ENSG00000287774, CCR3, CCRL2, CCR5AS, RASSF1, RASSF1-AS1, DCAF1, PARP3, DUSP7, PPM1M, STAB1, ENSG00000174840, AC092418.2, FRMD4B, MTCO3P47, LOC128031834, RNU6-488P, CLDND1, CLDND1-AS1, ENSG00000240766, C3orf52, CCDC80, GTPBP8, AC074044.1,
LOLI1, ZBTB20, COX17, PARP9, DTX3L, HSPBAP1, MGLL, EEFSEC, RAB7A, FAM86HP, CDV3, AC016931.1, XRN1, MBNL1, GFM1, LXN, EIF5A2, AC061708.1, MFN1, NDUFB5, MRPL47, ENSG00000288698, EIF4G1, VPS8, ENSG00000224187,
ATP13A3, ENSG00000233058, SDHAP2, SMBD1P, SENP5, ENSG00000289446, TADA2B, CFAP184, RNA5SP152, TRMT44, MED28, MED28-DT, ENSG00000286212, POLR2B, STAP1, RUFY3, DCK, CXCL6, SDAD1, CNOT6L, DKK2, PAPSS1, CYP2U1-AS1, GAR1, GAR1-DT,
ANK2, PRMT9, HAND2-AS1, LINC02226, MIR4458HG, AC091965.1, LOC100419318, MIR4637, NADK2, AC008875.1, MRPS30, MRPS30-DT, ZSWIM6, ENSG00000288936, AC010280.1, CCNB1, AC010273.2, ENSG00000271714, RASA1, AC020900.1, APC, MCC, COMMD10, ENSG00000271918, SNX2,
CEP120, CDC23, MIR145, AC022100.1, LINC01470, SAP30L-AS1, ADAM19, RNF145, HMMR, NUDCD2, ENSG00000288615, ENSG00000253348, MIR3912, SFXN1, DDX41, ZNF879, LINC01011, ENSG00000272277, SSR1, DSP-AS1, TMEM14C, NEDD9, LINC02530, PHACTR1, AL031767.1,
KIAA0319, H4C1, ENSG00000283064, BTN2A1, ZNF184, AL021918.5, H2BC13, H2AC13, ENSG00000217862, ENSG00000289467, ENSG00000290051, HLA-H, ENSG00000230521, TRIM26, HLA-E, PSORS1C1, MICB, MSH5, MSH5-SAPCD1, NOTCH4, PFDN6, WDR46, TCP11, SRPK1, FGD2,
PRICKLE4, TAF8, BICRAL, SCIRT, ENSG00000225730, LOC128031835, OGFRL1, CD109, USP45, ENSG00000271099, MICAL1, SAMD3, PDE7B-AS1, LTV1, RAET1L, MTHFD1L, PACRG-AS1, CCR6, ENSG00000225981, SDK1, FOXK1, DAGLB, ANKMY2, ITGB8, SNX10,
FLJ20712, TRG-AS1, TRGV1, ENSG00000106540, PPIA, MYO1G, GRB10, LOC100996437, SBDS, TYW1, AUTS2, TYW1B, FZD9, ELN-AS1, GTF2I, POR, TMEM120A, STYXL1, MDH2, LINC03009, AC005008.2, MTERF1, LOC112267986, ZBED8L, TRIM56,
PLOD3, ZNHIT1, IFT22, NAPEPLD, AC004917.1, DUS4L, DUS4L-BCAP29, TMEM168, ENSG00000279086, FAM3C, GCC1, CALU, AC008154.1, AC083880.1, MKRN1, OR2Q1P, ZNF425, RN7SL521P, ZNF282, CDK5, FASTK, PAXIP1, PAXIP1-DT, LMBR1, DNAJB6,
LOC105375610, ENSG00000248538, FDFT1, AC069185.1, RNU6-842P, LOC102725080, SGCZ, AP006248.6, ASAH1, PSD3, INTS10, LOC105379321, KCTD9, GINS4, POMK, UBXN2B, AC120042.2, TRAM1, CA2, ENSG00000253549, OTUD6B, OTUD6B-AS1, TRIQK, AC068189.1, PLEKHF2,
VPS13B, VPS13B-DT, ANKRD46, ATP6V1C1, AP003550.1, SYBU, MIR3610, MED30, CCN3, MTBP, MRPL13, AC068228.3, SACK1A, NTAQ1, ENSG00000253111, ENSG00000253438, MYC, ENSG00000280035, ENSG00000253196, ZFP41, ENSG00000264668, GLI4, TOP1MT, MAF1, SCRT1,
TONSL, ZNF252P-AS1, ZNF252P, GLIS3-AS1, NFIB, SAXO1, RRAGA, HAUS6, OR2AM1P, TMC1, RFK, TLE1, TLE1-DT, UBQLN1, UBQLN1-AS1, QNG1, SLC28A3, IARS1, AL590705.1, ENSG00000254483, SUGT1P4-STRA6LP, TDRD7, AL512590.3, AL359710.1, PGAP4,
ENSG00000289227, ENSG00000279609, PTPN3, HSDL2, WHRN, ENSG00000230284, OLFML2A, CIZ1, CRAT, UCK1, MED27, GFI1B, GTF3C5, LOC105376306, EGFL7, EDF1, EXD3, NOXA1, PNPLA7, AKAP17A, ENSG00000169084, ZBED1, CD99P1, MIR6089, LINC03112,
CTPS2, PHKA2, ENSG00000286724, TAB3, USP27X-DT, USP27X, SMC1A, RIBC1, APEX2, LAS1L, NONO, HDX, BTK, GLA, HNRNPH2, LOC100420247, CLDN2, ACSL4, NKAP, ZBTB33, SASH3, UTP14A, ENSG00000291054, VMA21, AF274853.1,
ENSG00000225880, LINC01128, ENSG00000230021, MRPL20, CDK11A, ENSG00000227775, SKI, LOC124903824, ENSG00000228037, NPHP4, AL031848.2, ERRFI1, MIR34AHG, UBE4B, AL354956.1, DFFA, FBXO6, MAD2L2, PRDM2, CTRC, ENSG00000224459, CPLANE2, ENSG00000285853, CROCCP2, MRTO4,
EMC1, SH2D5, AL663074.1, EPHB2, ZNF436-AS1, AUNIP, AL033528.2, HMGN2, IFI6, PTAFR, PHACTR4, YTHDF2, AL354919.2, NHSL3, SMIM12, ZMYM6, ENSG00000271741, ADPRS, RNA5SP44, C1orf50, ENSG00000283580, SLC2A1, SLC2A1-DT, RNU5E-6P, UROD,
LINC00853, ENSG00000225506, AL357673.2, DOCK7, DOCK7-DT, ENSG00000234784, ENSG00000233877, ENSG00000248458, DNAI4, ERICH3, LOC124904808, ZNHIT6, HS2ST1, SELENOF, RN7SL653P, MIR137HG, MIR137, MIR2682, RNU4-75P, SLC25A24, ENSG00000280186, PSMA5, AL355310.1, EPS8L3, PTGFRN,
HJV, APH1A, ENSG00000289457, S100A6, INTS3, ATP8B2, ASH1L-AS1, SYT11, LOC101928264, SLAMF1, FCGR2A, DUSP12, DDR2, LOC124904671, ALDH9A1, ENSG00000215838, Z99943.1, ENSG00000250762, KIFAP3, MIR199A2, ENSG00000230630, KIAA0040, TOR1AIP1, AL353708.3, QSOX1,
COLGALT2, KIF14, CSRP1, CHI3L1, TMCC2, ENSG00000271680, ENSG00000237074, LINC02608, ATF3, AL450990.1, AL513314.2, LINC01703, ITPKB-IT1, ITPKB, ARF1, H2AC25, H2BC26, ABCB10, TTC13, ARV1, SPRTN, EXOC8, EGLN1, AL161640.2, LINC01348,
GNG4, NLRP3, PITRM1, KLF6, ENSG00000288755, ENSG00000270427, LINC00707, USP6NL-AS1, CDNF, HSPA14, MSANTD7, RSU1, TRDMT1, HACD1, CSGALNACT2, CSGALNACT2-DT, ANXA8, ENSG00000270369, TMEM273, ERCC6, AL592430.2, CDK1, KIFBP, SRGN, LOC124902444,
AC073389.1, ADK, AP3M1, SAMD8, VDAC2, ZNF503, ZNF503-AS2, CERNA2, ENSG00000271880, AL136982.7, IFIT5, FGFBP3, HHEX, FRAT1, GOLGA7B, GOLGA7B-DT, POLL, DPCD, PPRC1, CUEDC2, SLC68A1, RAB11FIP2, CASC2, TACC2, C10orf88,
PSTK, DOCK1, STK32C, MIR6743, AC136475.5, SLC25A22, CD151, TRIM68, LYVE1, BTBD10, AC021269.3, RCN1, FJX1, ENSG00000241228, TRAF6, AC010768.2, LRRC55, CLP1, GLYATL1-AS1, ENSG00000289635, MIR1908, RPS2P37, ENSG00000289194, SNORA57, CSKMT,
ENSG00000255432, C11orf98, NXF1, MACROD1, PPP2R5B, MAJIN, ARL2, ARL2-SNX15, LOC105369344, AP000944.1, SLC25A45, FAUP4, DRAP1, C11orf68, TCIRG1, CTTN, ENSG00000246889, CLPB, ENSG00000231726, MRPL48, ENSG00000255136, TPBGL, THAP12, GVQW3, ENSG00000270689,
DCUN1D5, MSANTD4, ALKBH8, POGLUT3, BCO2, JAML, KMT2A, ENSG00000255045, ENSG00000289398, ENSG00000289936, ENSG00000256948, ADIPOR2, AKAP3, NDUFA9, ENSG00000255639, VWF, MANSC1, RPL37AP9, MIR614, WBP11, C12orf60, RECQL, GOLT1B, MRPS35, ENSG00000256377,
TMTC1, SLC38A2-AS1, PCED1B, TUBA1B, CERS5, ATG101, IGFBP6, HOXC-AS2, LINC02381, IKZF4, ERBB3, RBMS2, NACA, MBD6, LRIG3-DT, ENSG00000290896, LOC105369187, SAXO6, RAP1B, CPSF6, AC010201.3, AC073655.2, TMCC3, SCYL2, DEPDC4,
IGF1, C12orf42, TDG, ENSG00000288744, CHST11, SLC41A2, NOPCHAP1, IFT81, ENSG00000279925, PXN, COX6A1, ENSG00000111780, MPHOSPH9, MTRFR, CDK2AP1, SNRNP35, ENSG00000279087, PUS1, ENSG00000255992, FBRSL1, CRYL1, MIPEPP3, LOC101928764, ENSG00000186184, SLC7A1,
AL627232.1, RNY4P14, MRPS31, ELF1, MTRF1, NAA16, RUBCNL, MED4, KPNA3, AL136301.1, ENSG00000276089, INTS6, MIR4703, ATP7B, ALG11, ENSG00000244471, ENSG00000250299, ENSG00000273784, PCDH9, DNAJC3, DNAJC3-DT, MIR623, TEX30, ENSG00000236053, MIR8073,
TOX4, RAB2B, METTL3, TRD-AS1, TRAJ24, TRAJ23, ENSG00000259054, MRPL52, BCL2L2-PABPN1, STXBP6, NOVA1, NOVA1-DT, G2E3-AS1, NUBPL, ENSG00000257155, AL121790.2, LOC112268136, SEC23A, SEC23A-AS1, SOS2, ENSG00000258711, NID2, ERO1A, GNPNAT1, GNPNAT1-DT,
FERMT2, AL352979.4, NAA30, PSMA3-AS1, DHRS7, ENSG00000289290, FNTB, ATP6V1D, EIF2S1, ARG2, RDH11, SUSD6, MAP3K9, SIPA1L1, ACOT4, ENSG00000288797, ISCA2, FLRT2-AS1, CALM1, DGLUCY, PPP4R3A, BTBD7, MOK, INF2, AKT1,
PACS2, BRF1, IGHV3-32, FAN1, LINC01852, ENSG00000259380, INAFM2, LOC105370792, HYPK, AC051619.6, SEMA6D, AC084757.2, COPS2, ENSG00000259467, USP8, ATOSA, PRTG, RPS13P7, AQP9, MINDY2, MINDY2-DT, IGDCC3, DIS3L, DIS3L-AS1, SNAPC5,
MIR4512, CORO2B, TLE3, AC090826.2, ARID3B, AC100835.1, ENSG00000260152, ISL2, SCAPER, ENSG00000278991, CIB2, ENSG00000259692, RPS17, ENSG00000278013, ENSG00000284803, C15orf40, ENSG00000288850, SEC11A, TTLL13, ENSG00000261147, MCTP2, AC012409.1, AC090907.3, ENSG00000289271, PGAP6,
RPL23AP5, NHLRC4, METTL26, TBL3, ENSG00000277602, PKD1, MIR3180-5, MLST8, DNAJA3, GLYR1, GRIN2A, CLEC16A, RRN3, ENSG00000260735, BMERB1, RPS15A, LYRM1, METTL9, PLK1, TNRC6A, NSMCE1, NSMCE1-DT, ATXN2L, RABEP2, KIF22,
MAZ, TBX6, SETD1A, AC135048.3, FUS, N4BP1, ENSG00000289119, ENSG00000288801, GINS3, AC009118.2, NAE1, PLEKHG4, ATP6V0D1, ATP6V0D1-DT, THAP11, DPEP2, SMPD3, AC099521.3, UTP4, DDX19A, DDX19A-DT, BCAR1, GCSH, ENSG00000260643, ENSG00000284512,
MIR4720, AC092723.4, ENSG00000260498, ENSG00000261226, AC092120.1, TCF25, ATP2A3, UBE2G1, LOC105371509, MED31, C17orf100, ENSG00000279812, CHRNB1, EIF4A1, ENSG00000264772, CD68, CNTROB, TRAPPC1, AURKB, PIK3R5-DT, AC015908.2, TTC19, ZSWIM7, NCOR1, ZNF624,
AC098850.2, MED9, DRC3, ENSG00000262074, ENSG00000289453, AC061975.8, ENSG00000263709, ENSG00000264148, ENSG00000266865, LOC107984974, MIR4724, LNCMB1, AC005899.8, AC015911.2, TAF15, AC015849.2, CCL4, AATF, RPL19, IGFBP4, TUBG2, ATXN7L3-AS1, ENSG00000288877, ENSG00000267121, SPATA32,
ENSG00000267278, ENSG00000262879, SP2, ENSG00000264920, NFE2L1, NFE2L1-DT, AC004477.3, UBE2Z, ABI3, GNGT2, ITGA3, PICART1, MSI2, ENSG00000267416, TCAM1P, NOL11, CD300A, MIR3678, ERLN, ENSG00000267432, CBX2, ENDOV, RNF213-AS1, TMEM105, AC110285.5,
ACTG1, HGS, ARL16, AC132872.1, LINC01970, ENSG00000266397, GAPLINC, RAB31, MIR7153, SPIRE1, RNMT, MIMS1, RIOK3, TRAPPC8, ZNF396, C18orf32, AC100778.3, MIR1539, ELAC1, ENSG00000267699, AC022726.2, SERPINB7, AC090415.2, ENSG00000267751, RNF126,
AC004156.1, SGTA, FZR1, ENSG00000290068, DUS3L, GTF2F1, ENSG00000214347, MIR6790, ADGRE1, SNAPC2, RAB11B, RAB11B-AS1, ZNF561, ZNF561-AS1, PODNL1, ENSG00000288618, AP1M1, AC020911.3, ANKLE1, MIR3188, MIR3189, ENSG00000269107, ENSG00000283201, AC092329.4, NUDT19,
ENSG00000267475, ZNF792, MIR6887, ZNF790-AS1, ENSG00000291239, ZNF829, ZNF568, ZNF540, ZNF571, GGN, SPRED3, PAF1, MED29, ENSG00000226025, SHKBP1, MIA, AC243960.3, ENSG00000289298, ERF, ZNF576, SRRM5, SMG9, KCNN4, ZNF224, ZNF227,
GEMIN7, ERCC2, RTN2, EML2, RSPH6A, IRF2BP1, CALM3, PPP5D1P, KPTN, ENSG00000268061, ENSG00000268465, ENSG00000268267, LOC137778871, LOC122539214, PRPF31, TFPT, ENSG00000213016, ENSG00000235181, ISOC2, ZNF580, ZNF787, ZNF416, ZNF274, FAM110C, TMEM18,
TMEM18-DT, ENSG00000223884, LOC105373422, AC092687.2, NBAS, MYCNUT, VSNL1, RHOB, ENSG00000290108, ENSG00000235497, ADCY3, GTF3C2, GTF3C2-AS2, PPM1G, WDR43, CEBPZOS, PREPL, ENSG00000232696, CALM2, B3GNT2, ENSG00000288932, ACTR2, ENSG00000273763, MEIS1, CNRIP1,
GMCL1, FBXO41, STAMBP, ENSG00000257800, DOK1, CD8A, AC021188.1, IL18RAP, FHL2, NPHP1, AC108463.2, TTL, LOC124906194, TMEM177, EPB41L5, GPR17, SFT2D3, UGGT1, ENSG00000289982, ENSG00000230992, RAB3GAP1, ZRANB3, HNMT, ENSG00000232238, RND3,
ACVR1, AC008063.2, PHOSPHO2, CFAP210, DLX2-DT, ENSG00000289296, LINC01305, CHN1, MIR933, NCKAP1, INPP1, NEMP2, NEMP2-DT, SGO2, NDUFB3, HYCC2, NOP58, ENSG00000226261, AC064836.2, CARF, WDR12, FASTKD2, MDH1B, MIR7845, AC007879.4,
IDH1, IDH1-AS1, ABCA12, AC122136.1, CATIP, CATIP-AS1, ENSG00000288819, PLCD4, ABCB6, CUL3, MFF, MFF-DT, AGFG1, MIR5703, FBXO36, SP110, SP100, AC012507.3, PPP1R7, PASK, DTYMK, ENSG00000241690, C20orf141, AL354824.1, AL158042.1,
ENSG00000237259, LINC00652, LCDR, AL121761.1, CST3, FRG1CP, ENSG00000291100, RNA5SP481, KIF3B, ENSG00000287850, MAPRE1, CDK5RAP1, ENSG00000288878, TP53INP2, TRPC4AP, RBM12, RBM39, ENSG00000289872, AL035420.3, RPRD1B, JPH2, AL133520.1, NCOA3, DDX27, UBE2V1,
DPM1, MOCS3, RBM38, ENSG00000273812, ENSG00000289634, ENSG00000272259, APP, ENSG00000231236, CCT8, AF124730.1, SCAF4, ATP5MFP1, HMGN1, TFF1, LINC01671, ITGB2, C21orf58, PCNT, SDF2L1, CABIN1, ENSG00000289489, MIR3199-2, GAS2L1, ZMAT5, UQCR10,
LOC105372988, SF3A1, CCDC157, Z82173.1, ANKRD54, EIF3L, CSNK1E, GTPBP1, TNRC6B, MRTFA, MRTFA-AS1, ENSG00000235513, TCF20, SCUBE1-AS1, NUP50, NUP50-DT, ATXN10, AL121672.3, ENSG00000235159, ENSG00000289044, ALG12, CRELD2, AC000050.1, ENSG00000251322, BRPF1,
OGG1, PRRT3-AS1, RPL32, UBE2E2-DT, RPL15, THRB, ENSG00000228791, RARB, LINC01985, SLC25A38, TMEM42, MIR564, LZTFL1, PTPN23, PTPN23-DT, SLC26A6, USP4, IP6K1, INKA1, RBM5, NPRL2, CYB561D2, ENSG00000272104, RRP9, POC1A,
WNT5A, DENND6A, DENND6A-DT, SLMAP, FLNB, AC137936.1, PTPRG-AS1, ENSG00000184220, CBLB, ENSG00000288848, BBX, LRRC58, BTNL12P, FSTL1, ENSG00000206417, ENSG00000249846, AC097105.1, SRPRB, AC080128.2, ZBTB38, AC117386.1, TSC22D2, GPR87, LINC00880, IL12A,
TNIK, ENSG00000279673, ENSG00000272721, EIF2B5, AP2M1, ENSG00000197099, DYNLT2B, TM4SF19-AS1, ENSG00000272741, FYTTD1, LMLN, UVSSA, RNF4, HTT, AC097382.3, AC025539.1, CD38, ANAPC4, ENSG00000205794, ENSG00000289761, LIMCH1, AC108050.1, LOC124900848, DANCR, LOC107986281,
MIR4449, AC104066.4, SCFD2, ENSG00000272969, AASDH, ENSG00000269921, LOC105377261, UGT2B7, ENSG00000289379, CFAP299, AFF1, ENSG00000284968, FAM13A, EIF4E, BANK1, SLC39A8, CISD2, ENSG00000250344, CCNA2, PLK4, MFSD8, ABHD18, MGST2, SCOC, ENSG00000250622,
CBR4, ENSG00000251445, CDKN2AIP, SNX25, LRP2BP, ANKRD37, RNU6-429P, C5orf22, DROSHA, MTMR12, RAD1, BRIX1, LINC02104, NNT, ENSG00000248092, PELO-AS1, ENSG00000225940, LNCBRM, TILRLS, NSA2, GFM2, FAM169A, CERT1, POLK, ENSG00000289924,
JMY, MSH3, DHFR, ARB2A, ARB2A-DT, SLF1, KIAA0825, AC025766.1, TRIM36, HSD17B4, LOC105379158, P4HA2, LINC02863, PPP2CA, ENSG00000270177, ENSG00000272772, SLC25A48-AS1, UBE2D2, TMCO6, WDR55, DIAPH1-AS1, ARAP3, YIPF5, LARS1, CSF1R,
ENSG00000286331, MFAP3, FAM114A2, RNU6-390P, LCP2, ENSG00000288737, TMED9, WRNIP1, PSMG4, ECI2-DT, LYRM4-AS1, SNRNP48, TXNDC5, ENSG00000238076, AL445430.2, JARID2-AS1, RNF144B, MBOAT1, ENSG00000227803, H4C2, H4C3, H4C4, H3C6, H2AC10P, H2BC10,
ENSG00000290789, BTN2A3P, AL021918.3, MRPS18B, PPP1R10, MICB-DT, C6orf47, LSM2, RNF5, ZBTB9, ENSG00000274259, UQCC2, FKBP5, PNPLA1, CMTR1, KLHDC3, MEA1, AL136304.1, LRRC73, MRPS18A, ADGRF5, TRAM2-AS1, KIAA1586, BAG2, ENSG00000226803,
LINC00680, LOC101927293, ENSG00000283352, CD109-AS1, SENP6, PNRC1-DT, MAP3K7, MIR2113HG, RTN4IP1, QRSL1, AFG1L, ENSG00000226440, HEY2, AHI1, AHI1-DT, HEBP2, ENSG00000215878, TXLNB, AIG1, ENSG00000219487, KATNA1, DCPH1, RMND1, MYCT1, ENSG00000288520,
ENSG00000218596, TMEM242, ENSG00000271040, TMEM181, SOD2, IGF2R, PRR18, LOC107986669, WDR27, C6orf120, ENSG00000285733, AL049612.1, FAM120B, PDGFA-DT, MICALL2, MAD1L1, TNRC18, ZNF12, C1GALT1, COXFA4, AC007029.1, MACC1, GIRGL, AC002480.2, PALS2,
OSBPL3, HOTAIRM1, HOXA9, FKBP9, YAE1-DT, YAE1, SEPTIN7P2, ENSG00000291208, ERV3-1, ASL, TMEM248, CT66, TBL2, ABHD11, CLIP2, ENSG00000287815, ENSG00000277072, ENSG00000289346, ENSG00000290833, PMS2P3, CCL24, RHBDD2, MIR4651, DMTF1, DMTF1-AS1,
ABCB4, AC002456.1, AKAP9, CYP51A1, CYP51A1-AS1, SAMD9, ARPC1B, ZSCAN25, MOSPD3, MUC12, SERPINE1, POLR2J3-UPK3BL2, POLR2J3, TES, CAV2-DT, ENSG00000275359, CADPS2, LOC105375501, LINC03008, AGBL3, TMEM140, STMP1, ENSG00000289600, HIPK2, SLC37A3,
TAS2R6P, NOS3, RHEB, LOC124901789, DYNC2I1, AC079193.2, ENSG00000289145, VPS37A, CNOT7, PDGFRL, ENSG00000245281, ENTPD4, MIR6876, TRIM35, CCDC25, AC108449.2, GSR, MAK16, PLPBP, EIF4EBP1, LETM2, AC103724.3, MIR4469, RNU6-819P, PCMTD1,
ENSG00000228801, ATP6V1H, RGS20, ARMC1, VCPIP1, C8orf44-SGK3, CSPP1, ENSG00000253105, OSR2, AC016877.3, LINC02845, NUDCD1, ENY2, KCNV1, AC027451.1, RNA5SP276, TNFRSF11B, HAS2-AS1, ENSG00000253258, SOD1P3, CYRIB, ENSG00000253720, KCNQ3, CHRAC1, GSDMD,
ENSG00000255050, RPL7AP47, CCDC171, RPS6, NDUFB6, NOL6, UBE2R2, TPM2, MELK, ZCCHC7, LOC105376034, SLC25A51, AL354794.1, NMRK1, AGTPBP1, SEMA4D, ENSG00000285907, CENPP, ZNF510, ZNF189, MRPL50, SMC2, BSPRY, AL513122.2, TTLL11,
ZBTB43, SLC2A8, GOLGA2, SWI5, SPOUT1, ENSG00000179082, ASB6, UBE2V1P4, VAV2, PMPCA, ENTR1, NALT1, MIR4674, PHPT1, ENSG00000288873, DPH7, ENSG00000169093, STS, CLCN4, HCCS, HCCS-DT, LINC02154, RAB9A, RNU5F-7P, SCML1,
PDHA1, SAT1, SAT1-DT, LOC127933115, KLHL15, IL1RAPL1, ZNF81, WAS, SUV39H1, PPP1R3F, PHF8, VCF2, ATRX, COX7B, CHM, RPL36A, RPL36A-HNRNPH2, ENSG00000289365, STEEP1, STAG2, PHF6, SMIM10, MMGT1, MTM1, ENSG00000284987,
AC245140.1, CCNL2, MRPL20-AS1, ANKRD65, SLC35E2B, PRDM16-DT, TPRG1L, AL513320.1, ENSG00000289893, GPR153, KLHL21, PHF13, ENSG00000238290, LNCTAM34A, CTNNBIP1, RNU5E-4P, MIIP, ENSG00000227959, AL451042.1, LOC107985101, LOC105376805, SDHB, LOC117779438, PINK1, MIR6084,
KIF17, NBPF3, ENSG00000285752, AL031428.1, ASAP3, E2F2, FUCA1, IFNLR1, AL445648.1, AL445471.2, ENSG00000261349, ZNF593, C1orf232, SH3BGRL3, ENSG00000224129, NUDC, ENSG00000231207, LOC105376892, ENSG00000289291, TMEM200B, SNRNP40, ZCCHC17, SERINC2, KHDRBS1, RNF19B,
NCDN, KIAA0319L, COL8A2, GNL2, AL513220.1, MANEAL, SMAP2, NFYC, CCDC30, TIE1, MED8, SZT2, KDM4A, ENSG00000284989, ENSG00000226804, TMEM53, ARMH1, PLK3, CMPK1, NRDC, CC2D1B, AL513218.2, ENSG00000224680, SCP2, CPT2,
MAGOH, MAGOH-DT, YIPF1, ENSG00000283445, LINC02777, AK4, LEPR, GADD45A, GNG12-AS1, AL513166.1, MIR7156, PRKACB, C1orf52, LINC01140, LMO4, RPL5, TRMT13, SASS6, AL359258.2, SARS1, RBM15, LAMTOR5, LAMTOR5-AS1, LRIF1, AL360270.3,
INKA2-AS1, LRIG2, LRIG2-DT, RSBN1, AL137856.1, AL157904.1, TENT5C, LOC105378933, AL139420.2, AL592494.1, POLR3C, RNF115, LOC124904613, ENSG00000280649, ENSG00000285062, H2BC19P, H2AC18, ENSG00000290791, TIPE2, RN7SL444P, TUFT1, AL365436.2, THEM4, SPRR2D, S100A8,
SNAPIN, JTB, JTB-DT, NUP210L, ENTREP3, MEF2D, NES, DUSP23, PFDN2, NIT1, SDHC, RPS23P9, SH2D1B, MPZL1, ATP1B1, F5, PIGC, PRDX6, PRDX6-AS1, RASAL2, RASAL2-AS1, RGS16, NMNAT2, AL445228.1, KIF21B,
AL358473.1, ENSG00000232296, ENSG00000236035, AL592146.1, DSTYK, ANGEL2, GPATCH2, SPATA17, MTARC2, DISP1, AL929091.1, AC099066.1, SRP9, TRIM11, RNA5S17, ENSG00000229367, TAF5L, ENSG00000274121, LINC02961, LGALS8-AS1, ENSG00000224727, BX323046.2, COX20, ENSG00000290683, IL2RA,
SFMBT2, LOC105376429, LINC02643, SVIL, LOC124906892, ZNF248, ENSG00000236514, SNORD3J, ANXA8L1, ENSG00000285402, AL133551.1, ATOH7, RUFY2, STOX1, MICU1, MRPS16, ENSG00000227540, CHCHD1, ENSG00000288823, NDST2, KAT6B, ENSG00000279814, ENSG00000277981, AL731555.1, ZCCHC24,
SH2D4B, IFIT2, AL391704.2, PCGF5, HECTD2, TNKS2, TNKS2-DT, MARCHF5, FFAR4, ARHGAP19, ARHGAP19-SLIT1, AL355490.2, MMS19, R3HCC1L, SLC25A28, ENSG00000260475, ENSG00000231188, SCD, FBXW4, AC010789.2, NPM3, PCGF6, SFR1, CFAP43, SMC3,
HABP2, ATE1, ENSG00000226864, TUBGCP2, RASSF7, LMNTD2, MIR210, MIR210HG, PHRF1, CEND1, PANO1, AP2A2, KCNQ1-AS1, OSBPL5, NUP98, TRIM22, ENSG00000254554, RNF141, SERGEF, ENSG00000256464, HTATIP2, BDNF, PAX6, ENSG00000241255, ELF5,
AC068205.2, ALKBH3, AC068385.1, DDB2, OR9Q1, SLC15A3, TKFC, DDB1, INTS5, HNRNPUL2, HNRNPUL2-BSCL2, ENSG00000288852, SLC22A11, TM7SF2, AP003068.1, SYVN1, SPDYC, FRMD8, SCYL1, LRFN4, CDK2AP2, ENSG00000289343, TBX10, ALDH3B1, KMT5B,
NADSYN1, MIR3165, RELT, KCNE3, RPS3, ENSG00000255326, AP001189.5, INTS4, ALG8, KCTD21-AS1, USP35, KCTD21, AP003718.1, SMCO4, LOC107984377, YAP1-DT, MMP10, AASDHPPT, KBTBD3, POU2AF1, TIMM8B, SDHD, ENSG00000255292, SMIM35, ENSG00000255239,
AP004609.1, BCL9L, DPAGT1, ENSG00000289124, C2CD2L, NLRX1, RNF26, AP001977.1, SNORD14E, NRGN, ROBO3, TMEM218, RNU4-86P, LOC101929473, SENCR, AP000911.1, NINJ2-AS1, ERC1, AC004803.1, AC005293.1, ITFG2-AS1, TSPAN9, RNU6-174P, PARP11, FERRY3,
RAD51AP1, AC006063.3, CD9, SCNN1A, MLF2, ENO2, C1R, CLEC2B, GPR19, GSG1, MGP, LINC02955, SOX5, RASSF8, RNA5SP354, PPFIBP1, ETFBKMT, ENSG00000269514, PRPF40B, NCKAP5L, BCDIN3D-AS1, AC008147.1, TMT1A, ENSG00000289695, CSRNP2,
KRT89P, OR10AE3P, TMT1B, RPS26, AC034102.3, MYL6, MYL6B-AS1, SPRYD4, GIHCG, MON2, ENSG00000243024, ENSG00000288591, IFNG-AS1, NUP107, LOC100507250, SLC35E3, KCNMB4, ENSG00000257302, AC011601.1, LNCOG, OSBPL8, ENSG00000257526, E2F7, NAV3, TMTC3,
CEP290, RNU7-120P, AC010201.1, ATP2B1, ATP2B1-AS1, AC073655.3, MIR7844, ELK3, RNU4-41P, CHPT1, GLTP, ANKRD13A, ENSG00000280426, ARPC3, TCTN1, ATXN2, ALDH2, ERP29, RPL6, OAS2, DDX54, RITA1, AC125603.3, SPPL3, ENSG00000279071,
ANKLE2, ZNF84, ZNF84-DT, ZNF268, LATS2, SAP18, LOC124900339, ENSG00000261485, POMP, ENSG00000289569, N4BP2L1, N4BP2L2, DCLK1, ENSG00000225727, NUFIP1, GPALPP1, LINC00563, CAB39L, RCBTB1, NEK3, VPS36, ENSG00000270856, KLF5, ABCC4, ENSG00000286334,
ENSG00000280734, PCCA, ENSG00000274605, BIVM, ENSG00000272274, CDC16, AL355075.3, ENSG00000259060, EDDM3B, TRAJ61, TRAJ32, ABHD4, AC243965.2, SLC7A7, EMC9, PRKD1, ENSG00000287142, ENSG00000279032, EGLN3, RN7SL2, AL627171.1, ENSG00000282885, ATL1, PTGER2, ENSG00000289424,
LOC101927702, SIX1, AL161756.1, TMEM229B, VTI1B, COX16, DCAF4, ZFYVE1, ENSG00000288762, LINC02288, TMED8, SAMD15, STON2, AL049775.3, HISLA, TRIP11, RIN3, SCARNA13, SLC25A29, SNORD114-28, SNORD114-27, MIR377, ENSG00000289049, PPP2R5C, ANKRD9,
MIR203A, MIR203B, SIVA1, TUBGCP5, GOLGA8B, DPH6, DPH6-DT, MEIS2, ENSG00000259409, CCDC32, KNL1, DLL4, OIP5-AS1, RPAP1, TYRO3, PLA2G4D, SORD2P, LEO1, RPS13P8, ENSG00000287500, SLTM, RNF111, VPS13C, ENSG00000259251, RAB8B,
AC007950.2, SNX1, PPIB, SLC24A1, INTS14, FEM1B, ENSG00000260657, PKM, CELF6, STRA6, ULK3, FAM219B, UBE2Q2, ENSG00000290666, IDH3A, SKIC8, AC090607.5, CHRNA5, FAH, ARNT2, UBE2Q2P1, LINC00933, MRPS11, MRPL46, DET1,
ENSG00000173867, LINC00928, TICRR, AC021422.1, FURIN, SLCO3A1, AC106028.2, SELENOS, POLR3K, SNRNP25, WDR90, ENSG00000228201, METRN, HAGHL, ENSG00000259910, BAIAP3, CLCN7, PRSS22, AC003965.2, PKMYT1, TRAP1, ZNF500, DEXI, SYT17, RRN3P1

Transcription factor: RELA (RELA proto-oncogene, NF-kB subunit)
